GO term: G-quadruplex DNA formation
Species: Homo sapiens
Database: Gene Ontology annotations
Description: A DNA metabolic process that results in the formation of G-quadruplex DNA structures, in which groups of four guanines adopt a flat, cyclic Hoogsteen hydrogen-bonding arrangement known as a guanine tetrad or G-quartet. The stacking of several layers of G-quartets forms G-quadruplexes, in which one or more DNA single strands are assembled in parallel and/or antiparallel, with interactions that can be either intra- or intermolecular in nature.
Identifier: GO:0071919
Synonyms: G quadruplex DNA formation; G quartet DNA formation; G-quartet DNA formation
Parent terms: is a DNA metabolic process
Aspect: biological process
Evidence codes: IDA direct assay

Genes annotated directly (1):
- CNBP (CCHC-type zinc finger nucleic acid binding protein): involved in, IDA PMID:23774591
